GO term: negative regulation of blood vessel remodeling
Species: Sus scrofa
Database: Gene Ontology annotations
Description: Any process that decreases the rate, frequency or extent of blood vessel remodeling, the reorganization or renovation of existing blood vessels.
Identifier: GO:0060313
Synonyms: down-regulation of blood vessel remodeling; negative regulation of blood vessel remodelling
Parent terms: is a negative regulation of tissue remodeling; is a negative regulation of developmental process; is a regulation of blood vessel remodeling
Regulates: negatively regulates blood vessel remodeling
Aspect: biological process
Evidence codes: IEA electronic annotation

Genes annotated directly (1):
- BCR (BCR activator of RhoGEF and GTPase): involved in, IEA
